Organism: Rattus norvegicus
Source: miEAA, GO Annotations indirect mature

microRNAs (2):
- rno-let-7a-5p
- rno-miR-18a-5p

microRNA set: cellular response to endothelin (GO:1990859)
